Organism: Homo sapiens
Source: Human Phenotype Ontology gene annotations

Genes with this phenotype in their diseases (4):
- DNAJC21 (DnaJ heat shock protein family (Hsp40) member C21): Shwachman-Diamond syndrome 1 (OMIM:260400)
- LAMP2 (lysosome associated membrane protein 2): Danon disease (OMIM:300257)
- SBDS (SBDS ribosome maturation factor): Shwachman-Diamond syndrome 1 (OMIM:260400)
- SRP54 (signal recognition particle 54): Shwachman-Diamond syndrome 1 (OMIM:260400)

Phenotype: Myocardial necrosis
Irreversible damage to heart tissue (myocardium) due to lack of oxygen after a heart attack (myocardial infarction).
Identifier: HP:0001700
Parent terms: is a Abnormal myocardium morphology
